# TG(18:1(11Z)/20:3(5Z,8Z,11Z)/20:5(5Z,8Z,11Z,14Z,17Z))

Organism: Homo sapiens
Source: Harmonizome dataset HMDB Metabolites of Enzymes
Set type: metabolite
Association: protein-metabolite associations by manual literature curation
Measurement: association by literature curation

Genes (34):
DGAT2 LPL MTTP LIPC APOA1 CPT1B PNLIPRP2 APOC3 APOA5 LIPG PNLIP SLC27A1 CEL CPT1A PNPLA4 LIPE APOB APOA4 P4HB LIPF CES1 PLB1 CPT2 MOGAT1 CD36
MOGAT2 CETP APOE DGAT1 MGLL PNPLA3 LIPA MOGAT3 PNLIPRP1

Link: http://www.hmdb.ca/metabolites/HMDB49341
